Disease: cerebral infarction
Species: Caenorhabditis elegans
Database: Alliance of Genome Resources disease annotations
Description: A cerebrovascular disease that is characterized by an area of necrotic tissue in the brain resulting from a blockage or narrowing in the arteries supplying blood and oxygen to the brain.
Identifier: DOID:3526
Synonyms: AIS; anterior choroidal artery infarction; arterial ischemic stroke; Cerebral infarct; cerebral infarctions; cerebral ischemic stroke
Parent terms: is a brain infarction
Child terms with annotated genes: autosomal recessive cerebral arteriopathy with subcortical infarcts and leukoencephalopathy 1 (1); middle cerebral artery infarction (139)
Evidence codes: IEA electronic annotation

Associated genes (69):
- acn-1 (Inactive angiotensin-converting enzyme-related protein): implicated via orthology, IEA based on ACE (Hsa)
- ador-1 (G-protein coupled receptors family 1 profile domain-containing protein): implicated via orthology, IEA based on Adora1 (Rno)
- apl-1 (Amyloid-beta-like protein): marker via orthology, IEA based on APP (Hsa)
- cat-4 (GTP cyclohydrolase 1): implicated via orthology, IEA based on GCH1 (Hsa); IEA based on GCH1 (Hsa), Gch1 (Rno)
- cbs-1 (Cystathionine beta-synthase cbs-1): implicated via orthology, IEA based on CBS (Hsa)
- cbs-2 (Putative cystathionine beta-synthase cbs-2): implicated via orthology, IEA based on CBS (Hsa)
- ced-9 (Apoptosis regulator ced-9): marker via orthology, IEA based on Bcl2 (Rno)
- cyp-13A1 (Putative cytochrome P450 CYP13A1): implicated via orthology, IEA based on TBXAS1 (Hsa)
- cyp-13A10 (Putative cytochrome P450 CYP13A10): implicated via orthology, IEA based on TBXAS1 (Hsa)
- cyp-13A11 (Cytochrome P450): implicated via orthology, IEA based on TBXAS1 (Hsa)
- cyp-13A12 (Cytochrome P450): implicated via orthology, IEA based on TBXAS1 (Hsa)
- cyp-13A2 (Putative cytochrome P450 CYP13A2): implicated via orthology, IEA based on TBXAS1 (Hsa)
- cyp-13A3 (Putative cytochrome P450 CYP13A3): implicated via orthology, IEA based on TBXAS1 (Hsa)
- cyp-13A4 (Putative cytochrome P450 CYP13A4): implicated via orthology, IEA based on TBXAS1 (Hsa)
- cyp-13A5 (Putative cytochrome P450 CYP13A5): implicated via orthology, IEA based on TBXAS1 (Hsa)
- cyp-13A6 (Putative cytochrome P450 CYP13A6): implicated via orthology, IEA based on TBXAS1 (Hsa)
- cyp-13A7 (Putative cytochrome P450 CYP13A7): implicated via orthology, IEA based on TBXAS1 (Hsa)
- cyp-13A8 (Putative cytochrome P450 CYP13A8): implicated via orthology, IEA based on TBXAS1 (Hsa)
- cyp-13B1 (Putative cytochrome P450 cyp-13B1): implicated via orthology, IEA based on TBXAS1 (Hsa)
- cyp-13B2 (Cytochrome P450): implicated via orthology, IEA based on TBXAS1 (Hsa)
- cyp-25A1 (Cytochrome P450): implicated via orthology, IEA based on TBXAS1 (Hsa)
- cyp-25A2 (Cytochrome P450): implicated via orthology, IEA based on TBXAS1 (Hsa)
- cyp-25A3 (Cytochrome P450): implicated via orthology, IEA based on TBXAS1 (Hsa)
- cyp-25A4 (Cytochrome P450): implicated via orthology, IEA based on TBXAS1 (Hsa)
- djr-1.1 (Glutathione-independent glyoxalase DJR-1.1): implicated via orthology, IEA based on PARK7 (Hsa)
- djr-1.2 (Glutathione-independent glyoxalase DJR-1.2): implicated via orthology, IEA based on PARK7 (Hsa)
- gcp-2.1 (Glutamate carboxypeptidase 2 homolog): implicated via orthology, IEA based on FOLH1 (Hsa)
- gcp-2.2 (N-acetylated-alpha-linked acidic dipeptidase 2): implicated via orthology, IEA based on FOLH1 (Hsa)
- gpx-3 (Glutathione peroxidase 3): implicated via orthology, IEA based on GPX3 (Hsa)
- gpx-4 (Glutathione peroxidase): implicated via orthology, IEA based on GPX3 (Hsa)
- gpx-5 (Glutathione peroxidase): implicated via orthology, IEA based on GPX3 (Hsa)
- gsnl-1 (Gelsolin-like protein 1): marker via orthology, IEA based on GSN (Hsa)
- gspd-1 (Glucose-6-phosphate 1-dehydrogenase): marker via orthology, IEA based on G6pd (Rno)
- hif-1 (Hypoxia-inducible factor 1;PAS domain-containing protein): marker via orthology, IEA based on HIF1A (Hsa)
- hmg-1.2 (High mobility group protein 1.2): marker via orthology, IEA based on HMGB1 (Hsa)
- ifa-1 (Intermediate filament protein A;Intermediate filament protein ifa-1): marker via orthology, IEA based on Vim (Rno)
- ifa-3 (Intermediate filament protein ifa-3): marker via orthology, IEA based on Vim (Rno)
- kcnl-1 (Calmodulin-binding domain-containing protein): implicated via orthology, IEA based on KCNN4 (Hsa)
- kcnl-3 (Small conductance calcium-activated potassium channel-like protein 3): implicated via orthology, IEA based on KCNN4 (Hsa)
- kcnl-4 (Calmodulin-binding domain-containing protein): implicated via orthology, IEA based on KCNN4 (Hsa)
- mec-6 (Mechanosensory abnormality protein 6): implicated via orthology, IEA based on PON1 (Hsa), PON2 (Hsa)
- metr-1 (putative methionine synthase): implicated via orthology, IEA based on MTR (Hsa)
- mthf-1 (putative methylenetetrahydrofolate reductase (NADPH)): implicated via orthology, IEA based on MTHFR (Hsa)
- myrf-1 (Myelin regulatory factor homolog 1, N-terminal): implicated via orthology, IEA based on MYRF (Hsa)
- myrf-2 (Myelin regulatory factor homolog 2, N-terminal): implicated via orthology, IEA based on MYRF (Hsa)
- ndua-13 (NADH dehydrogenase): marker via orthology, IEA based on Ndufa13 (Rno)
- nhr-114 (Nuclear hormone receptor 114): implicated via orthology, IEA based on NR1H3 (Hsa)
- nhr-208 (Nuclear Hormone Receptor family): implicated via orthology, IEA based on NR1H3 (Hsa)
- nmr-1 (LITAF domain-containing protein): implicated via orthology, IEA based on GRIN1 (Hsa)
- nsy-1 (Mitogen-activated protein kinase kinase kinase nsy-1;mitogen-activated protein kinase kinase kinase): implicated via orthology, IEA based on Map3k5 (Rno)
- paf-1 (1-alkyl-2-acetylglycerophosphocholine esterase): marker via orthology, IEA based on PLA2G7 (Hsa)
- paf-2 (Platelet-activating factor acetylhydrolase homolog 2): marker via orthology, IEA based on PLA2G7 (Hsa)
- pat-2 (Integrin alpha pat-2): implicated via orthology, IEA based on ITGA9 (Hsa)
- phac-1 (Phosphatase and actin regulator 2): implicated via orthology, IEA based on PHACTR1 (Hsa)
- poml-1 (PON (paraoxonase) and MEC-6 Like): implicated via orthology, IEA based on PON2 (Hsa)
- poml-2 (Arylesterase): implicated via orthology, IEA based on PON1 (Hsa), PON2 (Hsa)
- poml-3 (SMP-30/Gluconolactonase/LRE-like region domain-containing protein): implicated via orthology, IEA based on PON1 (Hsa), PON2 (Hsa)
- poml-4 (Arylesterase): implicated via orthology, IEA based on PON1 (Hsa), PON2 (Hsa)
- snf-11 (Transporter): marker via orthology, IEA based on Slc6a1 (Rno)
- sos-1 (Son of sevenless homolog): marker via orthology, IEA based on SOS1 (Hsa)
- srp-2 (Serpin domain-containing protein): implicated via orthology, IEA based on SERPING1 (Hsa), Serpine1 (Rno)
- srp-6 (Serpin domain-containing protein): implicated via orthology, IEA based on SERPING1 (Hsa)
- srp-7 (Serpin domain-containing protein): implicated via orthology, IEA based on SERPING1 (Hsa)
- srp-8 (Serpin domain-containing protein): implicated via orthology, IEA based on SERPING1 (Hsa)
- T09B4.8 (Alanine--glyoxylate aminotransferase 2, mitochondrial): implicated via orthology, IEA based on AGXT2 (Hsa)
- tomm-40 (Mitochondrial import receptor subunit TOM40 homolog): implicated via orthology, IEA based on TOMM40 (Hsa)
- tyms-1 (Thymidylate synthase): implicated via orthology, IEA based on TYMS (Hsa)
- unc-73 (CRAL-TRIO domain-containing protein;DH domain-containing protein;Rho guanine nucleotide exchange factor 26;Triple functional domain protein): implicated via orthology, IEA based on KALRN (Hsa)
- W01C8.5 (DM13 domain-containing protein): implicated via orthology, IEA based on THBD (Hsa)

Further genes annotated to more specific terms (124):
- gpd-3 (Glyceraldehyde-3-phosphate dehydrogenase 3)
- gpd-4 (Glyceraldehyde-3-phosphate dehydrogenase 4)
- R09B5.11 (Facilitated glucose transporter homolog)
- glt-3 (Putative sodium-dependent excitatory amino acid transporter glt-3)
- upp-1 (Uridine and thymidine phosphorylase)
- sir-2.1 (NAD-dependent protein deacetylase sir-2.1)
- K07C5.3 (PARP-type domain-containing protein)
- cyp-33A1 (CYtochrome P450 family)
- cyp-34A9 (CYtochrome P450 family)
- dct-1 (NIP3 homolog)
- egrh-1 (Early growth response factor homolog 1)
- cyp-34A1 (CYtochrome P450 family)
- cyp-34A5 (CYtochrome P450 family)
- cyp-35B3 (CYtochrome P450 family)
- C34C12.8 (GrpE protein homolog, mitochondrial)
- sod-1 (Superoxide dismutase)
- unc-43 (Calcium/calmodulin-dependent protein kinase II association-domain domain-containing protein;Calcium/calmodulin-dependent protein kinase type II)
- Y37A1A.3 (Major facilitator superfamily (MFS) profile domain-containing protein)
- dlc-1 (Dynein light chain 1, cytoplasmic)
- asd-1 (RRM domain-containing protein)
- C35A11.4 (Major facilitator superfamily (MFS) profile domain-containing protein)
- fdgt-1 (Facilitated glucose transporter protein 1)
- dach-1 (CYtochrome P450 family)
- cyp-33C1 (CYtochrome P450 family)
- cyp-34A6 (CYtochrome P450 family)
- K03B8.6 (uncharacterized protein)
- ver-1 (Protein ver-1)
- pkc-2 (Protein kinase C;Protein kinase C-like 2)
- cyp-35C1 (CYtochrome P450 family)
- cyp-14A1 (CYtochrome P450 family)
- unc-11 (Phosphatidylinositol-binding clathrin assembly protein unc-11)
- cyp-33C2 (CYtochrome P450 family)
- cyp-34A2 (CYtochrome P450 family)
- cyp-14A4 (CYtochrome P450 family)
- cyp-35A1 (CYtochrome P450 family)
- cyp-33C6 (CYtochrome P450 family)
- sod-5 (Superoxide dismutase)
- drag-1 (Repulsive guidance molecule B homolog drag-1)
- ptl-1 (Microtubule-associated protein)
- cyp-34A7 (CYtochrome P450 family)
- hsp-110 (Heat shock protein 110)
- rpl-28 (Large ribosomal subunit protein eL28)
- wrt-6 (Warthog protein 6 N-product)
- crtc-1 (CREB-regulated transcription coactivator 1 homolog)
- cyp-33C9 (CYtochrome P450 family)
- epn-1 (ENTH domain-containing protein)
- bec-1 (Beclin homolog)
- gln-2 (putative glutamine synthetase)
- glt-1 (Excitatory amino acid transporter)
- egrh-2 (C2H2-type domain-containing protein)
- cyp-35A3 (CYtochrome P450 family)
- F59F5.3 (Protein kinase domain-containing protein)
- apb-1 (AP complex subunit beta)
- cyp-34A8 (CYtochrome P450 family)
- cyp-33C12 (CYtochrome P450 family)
- cyp-33B1 (CYtochrome P450 family)
- sknr-1 (BZIP domain-containing protein)
- cyp-35B1 (CYtochrome P450 family)
- cyp-35A5 (CYtochrome P450 family)
- gln-3 (Glutamine synthetase;glutamine synthetase)
- cyp-33C5 (CYtochrome P450 family)
- cyp-34A10 (CYtochrome P450 family)
- gpd-1 (Glyceraldehyde-3-phosphate dehydrogenase 1)
- F38B2.4 (Adenylate kinase isoenzyme 1)
- daf-9 (3-ketosteroid oxygenase;Cytochrome P450)
- gln-5 (glutamine synthetase)
- wrt-8 (Warthog protein 8 N-product)
- F53H8.3 (Major facilitator superfamily (MFS) profile domain-containing protein)
- glt-5 (Amino acid transporter)
- wah-1 (Pyr_redox_2 domain-containing protein)
- nmr-2 (Ionotropic glutamate receptor C-terminal domain-containing protein;PBPe domain-containing protein)
- glt-7 (Amino acid transporter)
- nhx-1 (Sodium/hydrogen exchanger)
- cyp-23A1 (CYtochrome P450 family)
- zmp-2 (Matrix metalloproteinase-B)
- tol-1 (TIR domain-containing protein)
- F53H4.6 (DNA repair and recombination protein RAD54-like)
- cyp-35B2 (CYtochrome P450 family)
- cyp-33C11 (CYtochrome P450 family)
- fox-1 (Sex determination protein fox-1)
- skn-1 (BZIP domain-containing protein;Protein skinhead-1)
- Y73B6BL.14 (DNA ligase ATP-dependent N-terminal domain-containing protein)
- cyp-35A4 (CYtochrome P450 family)
- glt-6 (Putative sodium-dependent excitatory amino acid transporter glt-6)
- cyp-33C3 (CYtochrome P450 family)
- ced-3 (Cell death protein 3 subunit p17)
- cyp-33E2 (CYtochrome P450 family)
- let-756 (Protein let-756)
- cyp-14A5 (CYtochrome P450 family)
- cyp-33C8 (CYtochrome P450 family)
- cyp-35A2 (CYtochrome P450 family)
- gpd-2 (Glyceraldehyde-3-phosphate dehydrogenase 2)
- zmp-3 (Matrix metalloproteinase-C)
- gln-6 (glutamine synthetase)
- dcr-1 (Death-promoting deoxyribonuclease)
- wrt-7 (Warthog protein 1)
- aco-1 (Cytoplasmic aconitate hydratase)
- cat-2 (Biopterin-dependent aromatic amino acid hydroxylase family profile domain-containing protein;Tyrosine 3-monooxygenase)
- gln-1 (glutamine synthetase)
- cyp-36A1 (putative cytochrome P450 CYP36A1)
- rnt-1 (Runt-related transcription factor rnt-1)
- nkcc-1 (Solute carrier family 12 member 1;Solute carrier family 12 member 9)
- wrt-4 (Warthog protein 4 N-product)
- wrt-1 (Warthog protein 1 N-product)
- cyp-35D1 (putative cytochrome P450 cyp-35D1)
- ula-1 (NEDD8-activating enzyme E1 regulatory subunit)
- gsk-3 (Glycogen synthase kinase-3)
- pbo-4 (Na(+)/H(+) exchanger protein 7)
- mpk-1 (Mitogen-activated protein kinase mpk-1)
- egrh-3 (C2H2-type domain-containing protein)
- cyp-33C4 (CYtochrome P450 family)
- C50F2.5 (Tyrosine-protein phosphatase domain-containing protein)
- qui-1 (Protein qui-1)
- parp-1 (Poly)
- eif-2alpha (Eukaryotic translation initiation factor 2 subunit 1)
- cyp-33C7 (CYtochrome P450 family)
- vab-1 (Ephrin receptor 1)
- cyp-14A2 (CYtochrome P450 family)
- csb-1 (DNA repair and recombination protein RAD54-like)
- hda-4 (Histone deacetylase 4)
- let-363 (Target of rapamycin homolog)
- lin-12 (lin-12/Notch intracellular domain)
- cyp-33E1 (CYtochrome P450 family)
- ncam-1 (NCAM (neural cell adhesion molecule) homolog)
